Organism: Homo sapiens
Source: GeneSigDB
Tissue: Leukemia
Study organism: Human
Platform: affy_U133A
Source paper: PMID 18722011, SuppTable2n1

Genes (61):
ABCC5, H3C6, HSPA1A, TMED5, DNAJB6, SLC5A4, VAMP1, CHMP2B, GCA, DVL3, CACNB2, CD207, AC012652.1, MCFD2, KDELR3, DYNC1LI2, SLC30A3, AKAP6, PLSCR3, VPS41, COLEC11, KCNH7, GOSR1, SLCO2B1, MOB4,
SLC2A9, MYL3, SLC25A1, SCAMP5, BCS1L, YKT6, DOP1B, AP3B1, SLC25A11, PSRC1, CALU, SLC25A32, CATSPER2P1, ATP2B2, HFE, KCNMB1, CALR, FOXRED2, KCNAB1, RIMS3, TOMM20, AP2A2, ATP2B1, SSR1, CDY1,
CACNG4, NPHS2, IPO13, TEX10, CBY1, ATP5PB, SEC62, ANXA7, SLC29A1, BSPRY, FOLR1

Signature: Leukemia_Sanchez-Guijo08_62genes
SuppTable2n Genes related to union/transport of proteins or molecules
